ACTH-independent macronodular adrenal hyperplasia
Rattus norvegicus, Rat Genome Database disease ontology annotations

A primary hyperaldosteronism characterized by multiple bilateral adrenocortical nodules that cause a striking enlargement of the adrenal gland and production of an excess of cortisol.

Identifier: DOID:0111622
Synonyms: Cushing syndrome due to macronodular adrenal hyperplasia; massive macronodular adrenocortical disease; MMAD
Parent terms: is a primary hyperaldosteronism
Child terms with annotated genes: ACTH-independent macronodular adrenal hyperplasia 1 (3); ACTH-independent macronodular adrenal hyperplasia 2 (1); ACTH-independent Macronodular Adrenal Hyperplasia 3 (1)
Evidence codes: ISO sequence orthology

Genes annotated directly (1):
- Gnas (GNAS complex locus): ISO from ClinVar PMID:10980525

Further genes annotated to more specific terms (3):
Gcgr, Kdm1a, Armc5
